# thick heart valve cusps

Organism: Mus musculus (genes given as human orthologs)
Source: Harmonizome dataset MPO Gene-Phenotype Associations
Set type: phenotype
Association: gene-phenotype associations from phenotyping studies of knockout mice
Measurement: association by various assays depending on phenotype

an increase in the heart cusp wall thickness (Mammalian Phenotype Ontology, MP_0011648)

Genes (13):
- ADAM19 (ADAM metallopeptidase domain 19)
- CXCR4 (C-X-C motif chemokine receptor 4)
- DOCK1 (dedicator of cytokinesis 1)
- EFNA1 (ephrin A1)
- EFNB2 (ephrin B2)
- FOXC1 (forkhead box C1)
- FOXM1 (forkhead box M1)
- HEY2 (hes related family bHLH transcription factor with YRPW motif 2)
- KLF3 (KLF transcription factor 3)
- NKX2-5 (NK2 homeobox 5)
- NTF3 (neurotrophin 3)
- SOS1 (SOS Ras/Rac guanine nucleotide exchange factor 1)
- TGFB2 (transforming growth factor beta 2)

Link: http://www.informatics.jax.org/searches/Phat.cgi?id=MP:0011648
